Organism: Homo sapiens
Source: KEA3, Cheng.KSIN library
Content: kinase-substrate interactions compiled by Cheng and colleagues

Substrates (25):
- RIPK3 (receptor interacting serine/threonine kinase 3)
- CSNK1G2 (casein kinase 1 gamma 2)
- SMAD1 (SMAD family member 1)
- IFI27 (interferon alpha inducible protein 27)
- CTTN (cortactin)
- MLX (MAX dimerization protein MLX)
- NFATC4 (nuclear factor of activated T cells 4)
- GRK5 (G protein-coupled receptor kinase 5)
- CRY1 (cryptochrome circadian regulator 1)
- SMAD2 (SMAD family member 2)
- ASAP3 (ArfGAP with SH3 domain, ankyrin repeat and PH domain 3)
- ABI2 (abl interactor 2)
- DNAJB2 (DnaJ heat shock protein family (Hsp40) member B2)
- EIF4A3 (eukaryotic translation initiation factor 4A3)
- NEUROD1 (neuronal differentiation 1)
- PHB2 (prohibitin 2)
- MDFI (MyoD family inhibitor)
- SMAD3 (SMAD family member 3)
- CSRP3 (cysteine and glycine rich protein 3)
- HCLS1 (hematopoietic cell-specific Lyn substrate 1)
- OTUD7B (OTU deubiquitinase 7B)
- MTA1 (metastasis associated 1)
- CAMKK1 (calcium/calmodulin dependent protein kinase kinase 1)
- KLHL25 (kelch like family member 25)
- CEP43 (centrosomal protein 43)

Kinase: BMPR1B (bone morphogenetic protein receptor type 1B)
